glucan 1,3-alpha-glucosidase activity (GO:0033919)
Homo sapiens, miEAA, GO Annotations indirect mature

microRNAs (35):
- hsa-miR-107
- hsa-miR-125b-5p
- hsa-miR-1273c
- hsa-miR-1291
- hsa-miR-1296-5p
- hsa-miR-136-5p
- hsa-miR-146b-3p
- hsa-miR-155-5p
- hsa-miR-15a-5p
- hsa-miR-15b-5p
- hsa-miR-16-5p
- hsa-miR-17-5p
- hsa-miR-181a-5p
- hsa-miR-181b-5p
- hsa-miR-195-5p
- hsa-miR-203a-5p
- hsa-miR-222-3p
- hsa-miR-23b-3p
- hsa-miR-29a-5p
- hsa-miR-29b-2-5p
- hsa-miR-3074-5p
- hsa-miR-324-5p
- hsa-miR-34a-5p
- hsa-miR-3619-5p
- hsa-miR-484
- hsa-miR-497-3p
- hsa-miR-515-5p
- hsa-miR-519e-5p
- hsa-miR-615-3p
- hsa-miR-629-3p
- hsa-miR-6775-3p
- hsa-miR-7152-5p
- hsa-miR-7160-3p
- hsa-miR-92a-3p
- hsa-miR-93-3p
